negative regulation of myeloid cell apoptotic process
Sus scrofa, Gene Ontology annotations

Any process that stops, prevents, or reduces the frequency, rate, or extent of a myeloid cell apoptotic process.

Identifier: GO:0033033
Synonyms: down regulation of myeloid cell apoptosis; down-regulation of myeloid cell apoptosis; downregulation of myeloid cell apoptosis
Parent terms: is a regulation of myeloid cell apoptotic process; is a negative regulation of apoptotic process
Regulates: negatively regulates myeloid cell apoptotic process
Child terms with annotated genes: negative regulation of erythrocyte apoptotic process (1); negative regulation of macrophage apoptotic process (1)
Aspect: biological process
Evidence codes: IEA electronic annotation

Genes annotated directly (2):
- APOH (apolipoprotein H): involved in, IEA
- MIF (macrophage migration inhibitory factor): involved in, IEA

Further genes annotated to more specific terms (2):
EPO, SELENOS
